Organism: Rattus norvegicus
Source: miEAA, GO Annotations mature

microRNAs (1):
rno-miR-26b-5p

microRNA set: positive regulation of tau-protein kinase activity (GO:1902949)
